fatty acid hydroxylase-associated neurodegeneration
Homo sapiens, GenCC gene-disease validity submissions

Identifier: MONDO:0017999

Genes (1):
- FA2H (fatty acid 2-hydroxylase): supportive (autosomal recessive, Orphanet) PMID:20853438
